# regulation of intracellular estrogen receptor signaling pathway

Organism: Homo sapiens
Source: Harmonizome dataset GO Biological Process Annotations
Set type: biological process
Association: gene-biological process associations from curated gene annotations
Measurement: association by literature curation

Any process that modulates the frequency, rate or extent of the activity of an intracellular estrogen receptor signaling pathway. (Gene Ontology, GO_0033146)

Genes (26):
CARM1, CNOT1, CNOT2, CNOT9, CRIPAK, CYP7B1, DDRGK1, DDX17, DDX5, DNAAF4, FOXA1, FOXH1, ISL1, KANK2, KMT2D, MED1, PAK1, PHB2, SKP2, SRC, STRN3, UBA5, UFL1, UFM1, UFSP2,
ZNF366

Link: http://amigo.geneontology.org/amigo/term/GO:0033146
